Gene set: asymmetric cell division defective early emb WBPhenotype:0000748
Species: Caenorhabditis elegans
Database: WormEnrichr library Phenotypes WormBase 2018
Set type: genes associated with a phenotype

Genes (28):
- mat-3 (Cell division cycle protein 23 homolog)
- cyp-31A2 (CYtochrome P450 family)
- zyg-10
- gpr-1 (G-protein regulator 1)
- emb-8 (NADPH--cytochrome P450 reductase)
- pod-2 (acetyl-CoA carboxylase;biotin carboxylase)
- par-3 (PDZ domain-containing protein;Partitioning defective protein 3)
- pkc-3 (Protein kinase C-like 3)
- ced-4 (Cell death protein 4)
- zyg-11 (Early embryogenesis protein zyg-11)
- K06A5.2 (DUF389 domain membrane protein)
- sep-1 (Separin homolog sep-1)
- par-1 (Serine/threonine-protein kinase par-1)
- cnt-2 (Arf-GAP with ANK repeat and PH domain-containing protein cnt-2)
- zyg-8 (Serine/threonine-protein kinase zyg-8)
- fasn-1 (Fatty acid synthase)
- nmy-2 (Myosin-11)
- fzy-1 (WD repeat-containing protein fzy-1)
- act-5 (Actin)
- slc-17.2 (putative transporter slc-17.2)
- cdc-25.1 (M-phase inducer phosphatase cdc-25.1)
- par-5 (14-3-3 domain-containing protein;14-3-3-like protein 1)
- lin-5 (Spindle apparatus protein lin-5)
- tbb-2 (Tubulin beta-2 chain)
- par-6 (Partitioning defective protein 6)
- cdc-37 (Hsp90 chaperone protein kinase-targeting subunit;putative Hsp90 co-chaperone cdc37)
- gpr-2 (G-protein regulator 2)
- par-2 (RING-type domain-containing protein)
